Organism: Homo sapiens
Source: Probes & Drugs

Targets (4):
- CYP11B1 (cytochrome P450 family 11 subfamily B member 1): biochemical pActivity 5.24; cellular pActivity 5.43
- CYP11B2 (cytochrome P450 family 11 subfamily B member 2): biochemical pActivity 7.55; cellular pActivity 7.55
- CYP17A1 (cytochrome P450 family 17 subfamily A member 1): biochemical pActivity 5.52
- CYP19A1 (cytochrome P450 family 19 subfamily A member 1): biochemical pActivity 5.24

Compound: PD181032
